GO term: CMG complex assembly
Species: Nakaseomyces glabratus CBS 138
Database: Gene Ontology annotations
Description: The aggregation, arrangement and bonding together of a set of components to form the CMG complex, a protein complex that contains the GINS complex, Cdc45p, and the heterohexameric MCM complex, and that is involved in unwinding DNA during replication. The process begins when additional proteins (e.g. Cdc45 and Sld3) join the loaded, inactive double MCM hexamer at replication origins, and ends when Mcm10 triggers the separation of the Mcm2-7 double hexamers, forming two active CMG complexes.
Identifier: GO:0140529
Parent terms: is a DNA replication preinitiation complex assembly; part of nuclear cell cycle DNA replication initiation
Aspect: biological process
Evidence codes: IEA electronic annotation

Genes annotated directly (2):
- CAGL0G09801g: acts upstream of or within, IEA
- CAGL0J08030g: acts upstream of or within, IEA
